Curated Gene Ontology annotations of one organism
Evidence codes: IPI physical interaction

protein binding (molecular function, GO:0005515)
- Q9IW12 (Interleukin 18 binding protein): enables, IPI with UniProtKB:Q14116 PMID:19104048

Organism: Ectromelia virus
